Organism: Homo sapiens
Source: DisGeNET, all sources
Class: Finding

Score 0.3 or more (1):
- POLE (DNA polymerase epsilon, catalytic subunit)

Score 0.1 to 0.3 (165):
APC, SHROOM2, ATF1, BMP4, BMP5, BRCA2, KLF5, MYRF, TMEM258, CCND2, CDH1, CDH3, CHD1, COL4A2, CYP17A1, DOCK3, LPAR1, EDN1, EPHA5, ETV6, FEN1, FGFR2, FKBP5, GATA3, GBA1LP,
GNAS, HLA-B, HLA-F, KCNH1, KRT8, LAMA5, LAMC1, LRP1, LSAMP, SMAD3, SMAD6, SMAD7, SMAD9, MMP2, MTX1, DRG1, NOS1, NOTCH4, GPR143, POU5F1B, RAD51B, RNF4, ATXN2, SLCO2A1, SLC22A3,
TBX3, HNF1B, TCF7L2, TRPC6, MZF1, TFEB, CUBN, SYMPK, FAM193A, RNGTT, HERC2, FADS2, GARRE1, SH2B3, ACTR1B, FRY, CLEC3A, POLD3, SCAF8, RALY, PCNX1, PLCH1, MYO16, MACF1, CHRDL2,
PNKD, LRIG1, ZBTB20, GREM1, OR1J2, BABAM1, LIMA1, TDP2, WWOX, RTEL1, ERAP1, L1TD1, TET2, TTC22, GPATCH1, PLEKHG6, ACOXL, CFAP44, MYNN, GNG12, EIF4ENIF1, ZMIZ1, PREX1, DIP2B, ELOVL5,
TMBIM1, NXN, HHIP, TNS3, CRTC3, BAALC, BICC1, KCNIP4, SBF2, CABLES2, TMTC1, USHBP1, DRC8, UTP23, ACTRT3, SPSB2, TUBA1C, TOX2, SLC22A16, RHPN2, TANC1, TENM3-AS1, BOC, BTBD9, SLC25A26,
POU2AF3, PIGU, PPP1R21, RIPOR3, VTI1A, CBLN2, NEK10, ZNF827, DENND5B, RETREG3, HSPA12A, ZMIZ1-AS1, MAMSTR, FAM182A, DCBLD1, POU2AF2, FMN1, ECT2L, SLC6A18, COLCA1, LINC00511, LINC01121, CASC8, CDKN2B-AS1, MZF1-AS1,
TMEM238L, BAALC-AS1, RTEL1-TNFRSF6B, PCAT1, LINC00446, OBI1-AS1, PITX1-AS1, TMEM220-AS1, CCAT2, CRTC3-AS1, LINC01475, LINC01500, CCND2-AS1, LRP1-AS, LINC01173

Disease: COLORECTAL CANCER, SUSCEPTIBILITY TO, 12
UMLS: C3554460
